Organism: Mus musculus
Source: Alliance of Genome Resources disease annotations
Evidence codes: IEA electronic annotation

Associated genes (1):
- Zfp57 (zinc finger protein 57): implicated via orthology, IEA based on ZFP57 (Hsa)

Disease: transient neonatal diabetes mellitus 1
A transient neonatal diabetes mellitus that has material basis in overexpression of the paternal allele of the imprinted locus at chromosome 6q24, which contains only 2 expressed genes, PLAGL1 and HYMAI.
Identifier: DOID:0061173
Synonyms: 6q24-related diabetes mellitus; 6q24-related transient neonatal diabetes mellitus; 6q24-Tndm; TNDM1; TNDM type 1
Parent terms: is a transient neonatal diabetes mellitus
